Organism: Homo sapiens
Source: Harmonizome dataset HPO Gene-Disease Associations
Set type: phenotype
Association: gene-phenotype associations by mapping disease genes to disease phenotypes
Measurement: association by data aggregation

Genes (964):
A2ML1, AAAS, AARS2, ABCA12, ABCA3, ABCD3, ABCD4, ACADSB, ACADVL, ACE, ACOX1, ACP5, ACTA1, ACTA2, ACVR1, ACVRL1, ADA, ADA2, ADAMTS13, ADAMTS2, ADAMTSL2, ADCY6, AGA, AGGF1, AGK,
AGPAT2, AGRN, AGT, AGTR1, AGXT, AHDC1, AHI1, AICDA, AIFM1, AIP, AK2, AKT1, ALAD, ALAS2, ALDH7A1, ALMS1, ALOX12B, ALPL, AMER1, AMT, AP3B1, APOE, ARHGAP31, ARID1A, ARID1B,
ARL13B, ARL6, ARSB, ARVCF, ARX, ASAH1, ASCL1, ASNS, ATM, ATP5F1A, ATRX, B3GAT3, B3GLCT, B9D1, BAG3, BANF1, BAP1, BAZ1B, BBS1, BBS10, BBS12, BBS2, BBS4, BBS5, BBS7,
BBS9, BCHE, BCL2, BCL6, BCR, BCS1L, BDNF, BIN1, BIRC3, BLM, BLNK, BMP15, BMPER, BMPR2, BOLA3, BRAF, BRAT1, BRCA2, BRIP1, BSCL2, BTD, BTK, BUB1, BUB1B, BUB3,
C1R, C4A, CA5A, CACNA1D, CALR, CARD11, CARD9, CASP8, CASR, CAV1, CBS, CC2D2A, CCBE1, CCDC22, CCDC39, CCDC40, CCL11, CCN2, CCNO, CCNQ, CCR6, CD19, CD3D, CD3E, CD3G,
CD79A, CD79B, CD81, CD8A, CD96, CDC6, CDKL5, CDSN, CDT1, CEP126, CEP290, CEP41, CEP57, CFAP298, CFI, CFL2, CFTR, CHAT, CHD7, CHEK2, CHMP2B, CHRM3, CHRNA1, CHRNB1, CHRND,
CHRNE, CHRNG, CHST14, CHST3, CIITA, CISD2, CLCF1, CLCN7, CLEC7A, CLIP2, CNTN1, CNTNAP1, COA5, COG4, COL11A1, COL11A2, COL1A1, COL1A2, COL2A1, COL3A1, COL5A1, COL5A2, COL6A1, COL6A2, COL6A3,
COL7A1, COLQ, COMT, CORO1A, COX10, COX14, COX15, COX20, COX4I2, COX6B1, COX7B, CPLANE1, CPOX, CPS1, CPT2, CR2, CREBBP, CRELD1, CRKL, CRLF1, CRTAP, CRYAB, CSF2RA, CSF2RB, CSPP1,
CTC1, CTLA4, CTSC, CTSD, CTSK, CUL7, CXCR4, CYB5A, CYB5R3, CYBA, CYBB, CYP27A1, CYP4F22, D2HGDH, DACT1, DCLRE1C, DCTN1, DCTN4, DDR2, DES, DHCR24, DHCR7, DICER1, DIS3L2, DKC1,
DLEC1, DLL3, DMD, DMPK, DNA2, DNAAF1, DNAAF11, DNAAF19, DNAAF2, DNAAF3, DNAAF4, DNAAF5, DNAH11, DNAH5, DNAI1, DNAI2, DNAL1, DNASE1L3, DNM2, DNMT3B, DOCK6, DOCK8, DOK7, DPAGT1, DPM1,
DRC1, DRC2, DSC2, DSG1, DST, DYNC2H1, DYNC2I1, DYNC2I2, EBP, ECM1, EDA, EDN1, EDN3, EFEMP2, EFNB1, EFTUD2, EGFR, EHMT1, EIF2AK4, EIF4A3, ELANE, ELN, ELOVL4, ELP1, EMG1,
ENG, EOGT, EPG5, EPOR, ERBB2, ERBB3, ERBB4, ERCC2, ERCC3, ERCC4, ERF, ETFA, ETFB, ETFDH, EVC, EVC2, EWSR1, EXOSC3, F12, F2, FADD, FAM111A, FAM20C, FANCA, FANCB,
FANCC, FANCD2, FANCE, FANCF, FANCG, FANCI, FANCL, FANCM, FASTKD2, FAT4, FBLN5, FBN1, FBN2, FBP1, FCGR3A, FCN3, FERMT1, FGF20, FGF23, FGFR1, FGFR2, FGFR3, FHL1, FIG4, FKBP10,
FKRP, FKTN, FLCN, FLG, FLNA, FLNB, FLNC, FMO3, FOS, FOXC2, FOXE1, FOXF1, FOXG1, FOXI1, FOXP1, FOXRED1, FRAS1, FREM2, FSHR, FUCA1, FUZ, G6PC3, GAA, GALNS, GATA2,
GATA4, GATA6, GBA1, GCSH, GDAP1, GDF1, GDF2, GDNF, GJA1, GLA, GLB1, GLDC, GLE1, GLI3, GLRA1, GLUL, GM2A, GMPPA, GMPPB, GNA11, GNAI3, GNAQ, GNE, GNPTAB, GNS,
GP1BB, GPC3, GPC4, GPC6, GRIP1, GTF2H5, GTF2I, GTF2IRD1, GUSB, H19, HACD1, HADHA, HADHB, HBA1, HBB, HBG2, HCCS, HDAC4, HDAC8, HES7, HESX1, HEXA, HFE, HGSNAT, HIRA,
HLA-B, HLA-DPB1, HLA-DRB1, HLCS, HMBS, HOXD13, HPGD, HPS1, HPS4, HRAS, HSPD1, HSPG2, HYDIN, HYLS1, ICOS, IDH1, IDH2, IDS, IDUA, IFT140, IFT172, IFT27, IFT43, IFT80, IGHM,
IGHMBP2, IGHV4-34, IGLL1, IKBKB, IKBKG, IL10, IL12B, IL12RB2, IL17F, IL17RA, IL1RN, IL21, IL21R, IL23R, IL2RG, IL6, INPP5E, INPPL1, INSR, INVS, IRAK4, IRF1, IRF5, ISCU, ITGA3,
ITGA7, ITGA8, JAG1, JAGN1, JAK2, JAK3, JPH2, KAT6B, KCNA1, KCNJ10, KCNJ5, KDM6A, KIAA0319L, KIF11, KIF22, KIF7, KLHL41, KMT2D, KRAS, KRT14, KRT16, KRT17, KRT5, KRT6A, KRT6B,
LAMA2, LAMA3, LAMTOR2, LBR, LCK, LETM1, LFNG, LIAS, LIFR, LIG4, LIMK1, LIPA, LIPN, LMNA, LPIN2, LRBA, LRP2, LRP4, LRP5, LRPPRC, LRRC8A, LTBP4, LYRM4, LYRM7, LYST,
LZTFL1, MAGEL2, MALT1, MAMLD1, MANBA, MAP2K1, MAP2K2, MAP3K8, MAPK1, MATR3, MBTPS2, MCCC1, MCCC2, MCM4, MDM2, MECP2, MEFV, MEGF10, MEIS2, MESP2, MFN2, MGME1, MGP, MID1, MIF,
MITF, MKKS, MKS1, MLH1, MLX, MMAA, MMAB, MMP1, MMUT, MOGS, MPC1, MPL, MPZ, MRPL3, MS4A1, MSH2, MSH6, MT-CO1, MT-CO2, MT-CO3, MT-ND1, MT-ND4, MT-ND5, MT-ND6, MT-TF,
MT-TH, MT-TL1, MT-TQ, MT-TS1, MT-TS2, MT-TW, MTM1, MTRR, MUSK, MVK, MYCN, MYD88, MYH7, MYL2, MYO5A, NAA10, NAGLU, NAGS, NBN, NCF1, NCF2, NCF4, NDN, NDUFA1, NDUFA10,
NDUFA11, NDUFA12, NDUFA2, NDUFA9, NDUFAF1, NDUFAF2, NDUFAF3, NDUFAF4, NDUFAF5, NDUFAF6, NDUFB3, NDUFB9, NDUFS1, NDUFS2, NDUFS3, NDUFS4, NDUFS6, NDUFS7, NDUFS8, NDUFV1, NDUFV2, NEB, NECTIN1, NEK1, NEK8,
NELFA, NFIX, NFKB2, NFKBIA, NFU1, NHP2, NIPAL4, NIPBL, NKX2-1, NKX2-5, NLRP3, NME8, NOD2, NODAL, NOP10, NOTCH1, NOTCH2, NOTCH3, NPC2, NPHP1, NPHP3, NPHS1, NR5A1, NRAS, NRXN1,
NSD2, NSDHL, NSUN2, NTNG1, NUBPL, OCRL, ODAD1, ODAD2, ODAD3, OFD1, ORC1, ORC4, ORC6, OTX2, OXCT1, PALB2, PAX2, PAX3, PAX6, PCCA, PCCB, PCK1, PCNT, PDE6D, PDGFRA,
PDGFRB, PDHA1, PDSS1, PEPD, PET100, PEX1, PEX10, PEX11B, PEX12, PEX13, PEX14, PEX16, PEX19, PEX2, PEX26, PEX3, PEX5, PEX6, PEX7, PGM1, PGM3, PHGDH, PHOX2B, PHYH, PIEZO2,
PIGL, PIGT, PIK3CA, PIK3CD, PIK3R1, PIP5K1C, PKHD1, PLCB4, PLCG2, PLEC, PLEKHG5, PLG, PLOD1, PLOD2, PLOD3, PLP1, PMP22, PNP, POLE, POLG, POLR1C, POLR1D, POMK, POMT2, POR,
PORCN, POU6F2, PPP2R1B, PRKAG2, PRKCD, PRKCSH, PRKN, PRNP, PROC, PROKR2, PROS1, PRPS1, PRRX1, PRSS1, PRTN3, PRX, PSAP, PSAT1, PSMB8, PSMC3IP, PTCH1, PTEN, PTH1R, PTPN11, PTPN22,
RAB27A, RAB3GAP2, RAD21, RAD51C, RAF1, RAG1, RAG2, RAI1, RANBP2, RAPSN, RARB, RARS2, RASSF1, RBPJ, REN, RET, RFC2, RFX5, RFXANK, RFXAP, RHBDF2, RIN2, RIT1, RMRP, RNF168,
RNU4ATAC, ROR2, RPGR, RPGRIP1L, RPS6KA3, RSPH1, RSPH4A, RSPH9, RTEL1, RUNX2, RYR1, SARS2, SBDS, SCARB2, SCARF2, SCN2A, SCN4A, SCN5A, SCN9A, SCNN1A, SCNN1B, SCNN1G, SCO2, SDHA, SDHAF2,
SDHC, SDHD, SEC63, SELENON, SEMA3E, SEPTIN9, SERPINA1, SERPINC1, SERPINF2, SERPING1, SERPINH1, SETBP1, SF3B4, SFTPA2, SFTPB, SFTPC, SGCG, SGSH, SH2B1, SH2B3, SH2D1A, SH3BP2, SHH, SHOC2, SKI,
SLC12A6, SLC25A1, SLC25A20, SLC25A3, SLC26A2, SLC26A4, SLC2A10, SLC34A2, SLC35C1, SLC37A4, SLC46A1, SLC52A2, SLC52A3, SLC5A7, SLC67A1, SLC6A5, SLC7A7, SLCO2A1, SLX4, SMAD4, SMAD9, SMARCA4, SMARCB1, SMARCE1, SMC1A,
SMC3, SMN1, SMPD1, SNAI2, SNIP1, SNRPN, SNX10, SOD1, SOS1, SOX10, SOX11, SOX18, SOX2, SOX3, SOX9, SPAG1, SPEG, SPINK1, SPINK5, STAC3, STAT1, STAT3, STAT4, STAT5B, STING1,
STK11, STRA6, STT3B, STX1A, SUCLA2, SUCLG1, SURF1, SYNE2, TACO1, TAP1, TAP2, TAPBP, TARDBP, TBCE, TBL2, TBX1, TBX2, TBX21, TBX3, TBX4, TBX5, TBX6, TCF3, TCF4, TCIRG1,
TCOF1, TCTN1, TCTN2, TCTN3, TECPR2, TERC, TERT, TET2, TGFB1, TGFB2, TGFBR1, TGFBR2, TGM1, THPO, TINF2, TK2, TLR4, TMEM138, TMEM216, TMEM231, TMEM237, TMEM67, TMEM70, TNFRSF11A, TNFRSF13B,
TNFRSF13C, TNFRSF1A, TNFSF11, TNFSF12, TNNT1, TNPO3, TNXB, TP53, TPI1, TPM2, TPM3, TRAF3IP2, TREX1, TRIM32, TRIP11, TRPS1, TRPV3, TRPV4, TSC1, TSC2, TSFM, TSPYL1, TTC21B, TTC8, TTN,
TWIST1, TYK2, UBA1, UBE3B, UFD1, UMPS, UNC119, UNG, USB1, VANGL1, VCL, VHL, VPS13A, VPS13B, VRK1, WAS, WASHC5, WDPCP, WDR19, WDR35, WFS1, WIPF1, WNT3, WNT4, WNT5A,
WNT7A, WRAP53, WRN, WT1, YARS2, ZAP70, ZBTB24, ZC4H2, ZEB2, ZFPM2, ZIC3, ZMPSTE24, ZMYND10, ZNF423

Set: abnormality of the respiratory system
An abnormality of the respiratory system, which include the airways, lungs, and the respiratory muscles. (Human Phenotype Ontology, HP_0002086)
Link: http://compbio.charite.de/hpoweb/showterm?id=HP:0002086
